Organism: Schizosaccharomyces pombe
Source: PomBase single-locus phenotype annotations

Genes whose perturbation gives this phenotype (5):
- chk1 (protein kinase Chk1): chk1::ura4 (disruption, Not assayed or wild type, cell growth assay) PMID:8497322
- ell1 (RNA polymerase II transcription elongation factor Ell1): ell1delta (deletion, cell growth assay) PMID:29043956
- pmt3 (small ubiquitin-like modifier pmt3): pmt3delta (deletion, cell growth assay) PMID:10567589
- rad9 (checkpoint clamp complex protein Rad9): rad9::ura4+ (disruption, Not assayed or wild type, cell growth assay) PMID:9566891
- rqh1 (RecQ type DNA helicase Rqh1): rad12-502 (amino_acid_mutation, Not assayed or wild type, cell growth assay) PMID:9566891; rqh1::ura4 (disruption, Not assayed or wild type, cell growth assay) PMID:9566891; rqh1delta (deletion, cell growth assay) PMID:10497270

Phenotype: loss of viability following cellular response to UV
A cell population phenotype in which a smaller than normal proportion of cells in the population remains viable after exposure to ultraviolet light.
Identifier: FYPO:0005705
Synonyms: decreased viability following cellular response to UV; loss of cell population viability following cellular response to UV; loss of viability following cellular response to ultraviolet light; loss of viability following UV exposure; reduced viability following cellular response to UV
Parent terms: is a abnormal phenotype; is a cell population viability
